GO term: MCM complex
Species: Rattus norvegicus
Database: Gene Ontology annotations
Description: A hexameric protein complex required for the initiation and regulation of DNA replication.
Identifier: GO:0042555
Synonyms: mini-chromosome maintenance complex
Parent terms: is a protein-containing complex
Child terms with annotated genes: MCM8-MCM9 complex (2)
Aspect: cellular component
Evidence codes: IBA biological aspect of ancestor; IEA electronic annotation; ISO sequence orthology; ISS sequence or structural similarity

Genes annotated directly (10):
- Mcm2 (minichromosome maintenance complex component 2): part of, IEA; IBA; ISO
- Mcm3 (minichromosome maintenance complex component 3): part of, IEA; IBA; ISO
- Mcm4 (minichromosome maintenance complex component 4): part of, IEA; IBA; ISO
- Mcm5 (minichromosome maintenance complex component 5): part of, IEA; ISO
- Mcm6 (minichromosome maintenance complex component 6): part of, ISS; ISO
- Mcm7 (minichromosome maintenance complex component 7): part of, IEA; ISO
- Mcm8 (minichromosome maintenance 8 homologous recombination repair factor): part of, IBA
- Mcmbp (minichromosome maintenance complex binding protein): colocalizes with, ISS | part of, ISO
- Mms22l (MMS22-like, DNA repair protein): colocalizes with, IEA | part of, ISO
- Tonsl (tonsoku-like, DNA repair protein): colocalizes with, ISS; IEA | part of, ISO

Further genes annotated to more specific terms (1):
- Mcm9 (minichromosome maintenance 9 homologous recombination repair factor)
